Organism: Homo sapiens
Source: Harmonizome dataset DepMap CRISPR Gene Dependency
Set type: cell line
Association: gene-cell line associations by sensitivity of cell line to gene knockdown
Measurement: relative cell proliferation

Genes (417):
KBTBD11, BIRC7, DCUN1D1, OR10Q1, TMPO, NDST1, MZB1, RBM12B, COQ6, ESRP2, ACSM4, FMC1, KIF2A, ZNF251, FNDC11, NEK1, TXN2, ATPAF2, SUN2, UFSP2, FBXL18, TSNAXIP1, KALRN, YBX2, TMEM232,
HOXA4, TRO, INPP5K, MLEC, MIDEAS, TMEM116, CFAP410, ASF1A, ARHGEF4, MAP2K7, UBE2Q2, IGSF22, LARP7, DDAH1, SP6, BABAM2, RTL8A, NCK1, MECR, DNAAF19, TNFRSF12A, IFNA21, TSKS, ZBTB2, TGM7,
SLC39A9, GMEB2, FASTKD2, MACO1, WNT9B, INAFM1, SLC35A2, FKBPL, FXYD2, DNAAF5, CFAP97, OR2B6, PSMD10, SCAF4, CCNE2, OXCT2, CCP110, EVL, PPP1R15A, JPT1, FRS2, TMEM165, CDH2, DNAJC21, ZNF317,
BMP8B, EPHB4, TRIM4, CSNK1A1L, SLC5A11, NOS1AP, MTERF4, ALMS1, PHF23, RBFA, AXIN1, SPECC1L, KPNA4, CEP152, RIF1, GIGYF2, GSG1L, RAB40A, COX14, NONO, PYY, ARMCX1, ARIH2, ZNF114, MYO9B,
TBC1D10A, HORMAD2, KRT36, FJX1, SPATA19, BCAM, GGN, TUBB3, JMJD1C, CMKLR2, B3GAT3, POU5F1, UNC45A, HIF1AN, CFD, C16orf90, DNAJC2, MAP3K1, TMEM201, SNX17, SKIC2, ZNF451, CEP97, EPS8L2, NEK11,
TROAP, PAK6, HSP90AA1, TFB1M, CNEP1R1, PROP1, TXNDC17, AP2A2, OR6B1, NRXN1, ZBTB40, MRPS33, MRPL1, RER1, SPMIP8, SFTPA2, GMEB1, BDKRB2, MYO9A, BRME1, LMNB1, B3GALNT2, TMPRSS9, FBXO33, ITIH3,
VN1R4, STOML3, GFM2, FAM120C, RASAL2, OR5T1, SEPHS1, ERCC6L2, GJC3, SLC25A48, FAM171A2, ABAT, ZNF48, LHFPL7, NUTM2F, MRPL13, LMTK3, EPHA8, NLRP9, ZNF692, GALNT13, OXSM, TUT4, SHBG, ODR4,
CASTOR2, CHCT1, SEC11A, FHIP2B, API5, YTHDF1, PLVAP, TAT, GZMA, COL15A1, TCTN1, RAB3IP, GEN1, FBXO42, AHDC1, PLEKHN1, ZNF600, ITGA5, PPHLN1, NKAIN1, PIMREG, LRRTM2, TMC8, PRF1, RSPH4A,
STUB1, ZNF622, GP1BA, ZNF623, CCDC142, WDR4, CCDC93, SENP8, GTPBP10, TRMT10A, ASB12, DDX19A, UROS, NR1D1, ELAVL1, CIB3, C15orf61, SPRYD3, TCAP, DMAC2, AMMECR1L, ATAD5, FIBIN, ILRUN, WSB2,
FNDC3B, OR13C9, ZNF764, ALG8, COL6A3, IVD, JUN, USP1, YIPF1, LRRC34, REXO2, AIM2, NMUR1, DUSP12, RMND1, HHIPL1, SEMA3C, HS2ST1, SLC10A4, GAS6, KAT7, RNF223, FGFR1, OR6S1, MKX,
MRPL44, GLIPR1L1, CNOT4, OCM, SMURF2, MICAL2, MTG1, RIMS4, ENHO, MTDH, ALOX15B, SLC16A6, RPUSD3, PPP2R5C, CCNDBP1, NOAZFP, NRDC, AQP6, MYL5, RBM15B, RFPL1, HOXB3, CIP2A, WSCD2, OR2B2,
TAPBPL, FOXQ1, ZWILCH, CAPN10, SLC35A5, CMC1, RGPD4, RAB35, MRPL2, REC114, RAX2, ADAT2, TOMM70, CCDC6, CHP1, TIMM21, NBL1, GCGR, MTERF1, TECPR2, ALG6, C1orf210, SAMD4A, C2CD3, SIRAL2,
GON7, YBEY, RTN4IP1, ATF6, HCRTR1, GOLGA6D, CIBAR2, ATP13A2, POLG2, SSUH2, LCK, E2F3, CCHCR1, CPT1B, SLC16A1, KLHL21, ALX3, OR2Z1, ANGEL1, CNTD1, C21orf140, ERCC6L, CCDC27, MYL3, SSH3,
H2BC1, PITRM1, HNRNPAB, MRM3, PNPLA7, MATR3, CHD8, CDCA3, HECTD1, CD1A, LY6G6C, RNF207, ANKRD11, TEKT1, DDX28, TTYH1, HSP90AB1, GATB, RAB18, KLHL20, OR5B12, CSAD, SULF2, FBXO17, MRPL52,
SNX21, TRIR, CENPP, PRR14, CTRL, GOLT1B, NID2, ZNF502, MNS1, CLEC4A, KRTAP4-8, TRMT61A, RMI2, PDE12, KRABD5, CORO1C, SPG21, OR13C4, FAM20B, BRPF1, F3, RBM7, NOA1, ARFGAP1, RB1CC1,
MAP2K1, MPRIP, H2BC3, OR1M1, WNT4, CIMIP7, CEP104, GIT2, B4GALT5, TAS2R1, ACAD11, PSPN, RAB33B, CEP290, HYCC1, ABHD15, TM4SF5, DPY19L2, IER2, CYTL1, DCPS, VRK2, BTBD9, MAPKBP1, NDUFA1,
ZNF705G, CTNND1, SSR3, BCAP29, EOLA1, NQO1, MRPL22, TF, ADGRG6, SKIC3, MIPEP, CCNE1, ENDOG, BRAP, CTAGE1, OSBPL2, MRPL48

Gene list: MCC142
Merkel Cell Carcinoma cell line (Cancer Dependency Map)
Link: https://depmap.org/portal/cell_line/ACH-001551
